Organism: Xenopus tropicalis
Source: Gene Ontology annotations
Aspect: molecular function
Evidence codes: IBA biological aspect of ancestor; IEA electronic annotation

Genes annotated directly (2):
- ryr1 (ryanodine receptor 1 (skeletal)): enables, IEA; IBA
- ryr3 (ryanodine receptor 3): enables, IEA; IBA

GO term: ryanodine-sensitive calcium-release channel activity
Enables transmembrane transfer of calcium ions from an intracellular store to the cytosol on induction by increased calcium concentration and is sensitive to the plant alkaloid ryanodine.
Identifier: GO:0005219
Parent terms: is a calcium-induced calcium release activity
